Organism: Aspergillus nidulans FGSC A4
Source: Gene Ontology annotations
Aspect: cellular component
Evidence codes: IBA biological aspect of ancestor

Genes annotated directly (1):
- ANIA_06868 (uncharacterized protein): part of, IBA

GO term: meiotic nuclear membrane microtubule tethering complex
A nuclear membrane protein complex which connects the nuclear outer and inner membranes together, and links links the nuclear lumen to cytoplasmic microtubules during meiosis.
Identifier: GO:0034993
Synonyms: LINC complex; LInker of Nucleoskeleton and Cytoskeleton complex; SUN-KASH complex
Parent terms: is a nuclear membrane microtubule tethering complex; part of microtubule organizing center attachment site
